# psoriatic arthritis

Organism: Homo sapiens
Source: Alliance of Genome Resources disease annotations
Evidence codes: IAGP association of genotype and phenotype; IDA direct assay; IEP expression pattern; IMP mutant phenotype

An arthritis that is characterized by joint inflammation that usually occurs in combination with psoriasis.

Associated genes (14):
- IRAK1 (interleukin 1 receptor associated kinase 1): implicated, IAGP PMID:20500689
- STAT3 (signal transducer and activator of transcription 3): implicated, IAGP PMID:23127549
- LTA (lymphotoxin alpha): implicated, IAGP | marker, IEP PMID:22480318
- IL13 (interleukin 13): implicated, IAGP PMID:19554022; IAGP PMID:21349879
- TNF (tumor necrosis factor): implicated, IAGP PMID:9326391
- CCL4 (C-C motif chemokine ligand 4): marker, IEP PMID:16936328
- CCR2 (C-C motif chemokine receptor 2): implicated, IAGP PMID:20153665
- PTPN22 (protein tyrosine phosphatase non-receptor type 22): implicated, IAGP PMID:21410964
- MMP1 (matrix metallopeptidase 1): marker, IEP PMID:9972954
- CYP1A1 (cytochrome P450 family 1 subfamily A member 1): implicated, IAGP PMID:15124938
- STAT4 (signal transducer and activator of transcription 4): implicated, IAGP PMID:22328738
- PECAM1 (platelet and endothelial cell adhesion molecule 1): implicated, IDA PMID:22751595
- MMP3 (matrix metallopeptidase 3): marker, IEP PMID:11796404
- IL17A (interleukin 17A): implicated, IMP PMID:23361084

Shown not to apply (2):
- PTPN22 : not implicated, IAGP PMID:15934099
- STAT3 : not implicated, IAGP PMID:23127549

Identifier: DOID:9008
Synonyms: arthritic psoriasis; arthritis psoriatica; arthropathic psoriasis; Psoriasis Arthropathica; psoriatic arthropathy
Parent terms: is a autoimmune disease of skin and connective tissue; is a spondyloarthropathy; is a primary immunodeficiency disease; is a arthritis; is a psoriasis
